Organism: Homo sapiens
Source: miEAA, miRTarBase mature

microRNAs (35):
hsa-miR-124-3p, hsa-miR-1343-3p, hsa-miR-150-5p, hsa-miR-186-3p, hsa-miR-1976, hsa-miR-212-5p, hsa-miR-370-3p, hsa-miR-4279, hsa-miR-4312, hsa-miR-4663, hsa-miR-4722-3p, hsa-miR-4757-5p, hsa-miR-4763-5p, hsa-miR-5089-5p, hsa-miR-596, hsa-miR-619-5p, hsa-miR-6506-5p, hsa-miR-6507-3p, hsa-miR-6727-3p, hsa-miR-6742-3p, hsa-miR-6744-3p, hsa-miR-6747-3p, hsa-miR-6778-3p, hsa-miR-6783-3p, hsa-miR-6838-3p,
hsa-miR-6852-5p, hsa-miR-6869-5p, hsa-miR-6878-3p, hsa-miR-6893-3p, hsa-miR-6894-3p, hsa-miR-7160-5p, hsa-miR-8062, hsa-miR-8077, hsa-miR-93-3p, hsa-miR-939-3p

microRNA set: SENP8
